Organism: Rattus norvegicus
Source: Alliance of Genome Resources disease annotations
Evidence codes: IEA electronic annotation

Associated genes (8):
- LOC100361180 (40S ribosomal protein S17-like): implicated via orthology, IEA based on RPS17 (Hsa)
- LOC100362366 (40S ribosomal protein S17-like): implicated via orthology, IEA based on RPS17 (Hsa)
- LOC100365810 (40S ribosomal protein S17-like): implicated via orthology, IEA based on RPS17 (Hsa)
- Rps17 (ribosomal protein S17): implicated via orthology, IEA based on RPS17 (Hsa)
- Rps17-ps14 (ribosomal protein S17, pseudogene 14): implicated via orthology, IEA based on RPS17 (Hsa)
- Rps17l1 (ribosomal protein S17 like 1): implicated via orthology, IEA based on RPS17 (Hsa)
- Rps17l2 (ribosomal protein S17 like 2): implicated via orthology, IEA based on RPS17 (Hsa)
- Rps17l4 (ribosomal protein S17 like 4): implicated via orthology, IEA based on RPS17 (Hsa)

Disease: Diamond-Blackfan anemia 4
A Diamond-Blackfan anemia that has material basis in heterozygous mutation in the RPS17 gene on chromosome 15q25.2.
Identifier: DOID:0111890
Synonyms: DBA4; RPS17-related Diamond-Blackfan anemia
Parent terms: is a autosomal dominant disease; is a Diamond-Blackfan anemia
